Organism: Homo sapiens
Source: Enrichr library DepMap WG CRISPR Screens Broad CellLines 2019
Set type: genes whose CRISPR knockout reduces the fitness of a cancer cell line
Resource: https://depmap.org/

Genes (319):
AAAS AAK1 ACSL3 ACTG1 ACTR3 ACTR5 ADAR ADAT3 ADCY3 ADNP ANKS6 ARF6 ARHGEF5 ARHGEF7 ARMC5 ARMC6 ARPC2 ASCC2 ASF1B ATP5PB ATXN7L3 BOLA2 BRAF BRD2 C16orf86
CAB39 CARM1 CCDC12 CCDC137 CCDC43 CCDC77 CCDC78 CCNC CCNL2 CCP110 CDC14B CDCA3 CDH6 CEACAM6 CENPF CENPL CENPP CEP135 CEP68 CEPT1 CIT CLK2 CLPB COA5 COA6
COG7 COQ5 COX10 COX4I1 CPAMD8 CPAP CREBBP CTBP2 CTC1 CYB5R4 CYP4F11 CYP4F2 DDA1 DDN DDRGK1 DDX39B DGCR8 DHX38 DNAAF5 DNAJA1 DNAJC13 DNM1 DNMT1 DOCK7 DOLPP1
DPH1 DPH2 DPH5 DPPA5 DROSHA EAF1 EAPP EED EFR3A EIF3J ELMO2 EML2-AS1 EP300 EXOC2 FAM219A FDX1 FLT3LG FRG1 GABPB1 GADD45GIP1 GATC GGNBP2 GLRX3 GTF2F1 GTF2H2
GTF2I GTSE1 H3-3B HAO2 HDAC4 HEATR3 HNF1B HNRNPA1L2 HNRNPCL1 IDH3A IFNA13 ILK IMPDH1 INTS12 IPO4 IPO5 IREB2 IRS2 ITGAV ITGB5 JAK1 KAT2A KCNJ4 KDSR KEAP1
KIF20B KIF2C KLF5 KLHDC8A KLHL12 KMT2D KPNA6 KRTAP10-9 KRTAP15-1 KRTAP9-4 LARP1 LCE1E LCMT1 LIG3 LIMS1 LINC02875 LSM10 LURAP1 MAP2K1 MAPRE1 MATR3 MBD3L2 MCRS1 MED27 MEX3A
MICOS13 MIIP MPHOSPH6 MRM2 MRPL51 MTERF4 MXRA7 NAA30 NAGLU NDUFA10 NDUFAF7 NDUFB2 NDUFB3 NDUFB7 NDUFB9 NDUFS1 NEMF NFYA NIPAL2 NIPBL NPIPA5 NSD1 NSUN4 NUP37 NUP42
ODR4 OGFOD1 OGFR OR1E2 OR2A1 OST4 OXA1L PA2G4 PAGR1 PALB2 PAQR3 PARD6B PARN PARVA PDE12 PEF1 PFDN4 PGPEP1 PI4KB PIAS1 PKN2 PLEC PPM1G PPP2R2A PPP5C
PPP6R3 PRODH2 PRP4K PRR15L PSAT1 PSMD9 PSME2 PTAR1 PTDSS1 PTMA PUS1 PXN RABL2A RAC3 RAD1 RALGPS1 RDH8 REXO2 RFFL RHPN1 RNASEH2A RNASEH2B RPUSD3 RSPH10B2 SALL4
SAMD4B SAP130 SDF2L1 SEPTIN9 SERF2 SERINC4 SGCE SGPP1 SLC1A5 SLC25A28 SLC35G6 SLC39A10 SLC4A5 SLMAP SMARCA4 SMCHD1 SNRPA SP2 SPRING1 SREBF1 STAG1 STAMBP STK11 STN1 STX4
STXBP3 SUCO SUDS3 SUPT20H SUPT7L SUZ12 TADA1 TADA2B TAF12 TAF1A TAF4 TAF5L TAF6L TAPT1 TBP TEAD3 TIAL1 TIGD1 TIPRL TMEM167A TMT1A TNPO1 TPM4 TRIM49C TRIP6
TRIR TRIT1 TRNAU1AP TSC22D2 TSLIG1 TTC7A TUBB4B TUBD1 TULP1 TVP23C TYW1B UBE2S UFC1 UFSP2 UPF3A USE1 UXS1 VCPIP1 VPS36 WASHC3 WDR48 WDR83 WDR83OS WDR86 WDR88
WDTC1 WRAP73 XKR7 XPOT YAP1 YPEL1 ZC3H10 ZC3H13 ZDHHC7 ZFP57 ZNF133 ZNF174 ZNF24 ZNF335 ZNF593 ZNF622 ZNF658 ZNF74 ZZZ3

Gene list: OV-90
